# GO0070244 negative regulation of thymocyte apoptotic process

Organism: Mus musculus
Source: miEAA, miRWalk GO mature

microRNAs (3):
mmu-miR-106b-5p, mmu-miR-20a-5p, mmu-miR-17-5p
